Gene set: hsa-miR-4761-5p
Species: Homo sapiens
Database: Harmonizome dataset TargetScan Predicted Conserved microRNA Targets
Link: http://www.targetscan.org/cgi-bin/targetscan/vert_70/targetscan.cgi?mirg=hsa-miR-4761-5p
Set type: microRNA
Association: target gene-microRNA associations predicted using conserved miRNA seed sequences
Measurement: association by computational motif search

Genes (215):
RICTOR, ANKRD6, CCND2, BMP4, SNAP91, OSBPL3, SBF2, BCDIN3D, GADL1, AGBL5, CPSF7, NSFL1C, ERAL1, NIPSNAP2, ARMC8, ZNF134, UBE3B, GORAB, KCTD1, EPHA7, EOMES, DDI1, ADAP2, SRP19, USP6,
PFN2, PGCKA1, STAG3L4, ATXN2L, ENTREP2, NR1H2, FAM180A, AZIN1, GPR3, KDM4A, PPP6R3, TBL1X, UQCC1, NKRF, ORAI3, TANGO6, LSM12, SCAI, SHC3, ARMCX3, UBE2G1, TPRG1L, SDC4, ASXL2, SEMA6D,
AKR1D1, AK4, SOX9, RIC3, ILDR2, ZFAND3, LRP4, TMEM170B, NBEA, HRH1, RAB6A, SMAD2, GSE1, TP53INP2, CSRNP1, ENDOD1, LSM14B, IGF1, DBNDD1, ENC1, FAM8A1, MBNL1, DDAH1, YWHAH-AS1, MTMR4,
SYS1, ARID2, HUWE1, HCFC1, ACVR2B, VGLL3, CELF6, CAMK2G, CDK2, SLC6A9, OLFML2B, TET1, ATP8B2, ERLIN2, BHLHE22, SLC46A2, CSTF1, CEP85L, ZNF469, CEMIP2, PHF13, UBFD1, CAPRIN1, ALCAM, ANKIB1,
HOOK3, WBP2NL, HSDL2, RCOR1, DCAF7, TEX2, UNC5C, RELL1, GGCX, INO80D, C1QTNF3, ZXDC, EIF4H, MATN2, DLC1, ABR, FAM91A1, UBE2Q1, SLC5A12, SHROOM3, NDRG2, TCF7, PHF2, HIC2, TMEM167B,
PDE4D, GFRA2, PRR12, CLDN2, SAMD8, SCML4, PCDH19, TCF4, ANKRD28, SOBP, TRIR, RASIP1, IRF6, SEC14L3, COL5A3, ITGAL, ZNF48, IGF2BP2, KDM7A, GPR153, CDK6, IKZF2, OGFOD1, RIMBP2, PHIP,
SMOC1, TMEM203, DEDD2, DNAJC30, CASK, CAMK1D, PGRMC2, SEMA6A, IFT70A, KCMF1, HMG20B, SZRD1, ATXN7L3, CHD1, LGI2, TAL1, MYO1C, NCMAP, HNMT, OSGIN2, CEP44, NFATC3, ZIC1, LIN28A, ETV1,
AFF4, IFIT5, TNKS, GPCPD1, SIM2, CERS3, MINDY2, KCNA1, SYNCRIP, FAM216B, CAMKK2, ANKRD50, ATP1B2, IQCE, NUFIP2, SETBP1, RLIM, BBX, FZD5, EMCN, PGAP1, RHOQ, PTPN14, TENM1, PRTG,
SMIM12, CYB561D1, GSK3B, CPEB2, MLEC, PEG10, SCN3B, HNRNPA3, ARL4C, SERPINE1, RORA, WASF2, IGF1R, ZNF618, KIF3B
